Organism: Canis lupus familiaris
Source: Gene Ontology annotations
Aspect: biological process
Evidence codes: IBA biological aspect of ancestor; IEA electronic annotation; ISS sequence or structural similarity

Genes annotated directly (2):
- KIT (KIT proto-oncogene, receptor tyrosine kinase): involved in, ISS; IEA
- LMO2 (LIM domain only 2): involved in, IBA

Genes annotated directly: involved in, IEA (6):
- ATF4 (activating transcription factor 4)
- BLOC1S2 (biogenesis of lysosomal organelles complex 1 subunit 2)
- KITLG (KIT ligand)
- TGFBR2 (transforming growth factor beta receptor 2)
- TPO (thyroid peroxidase)
- ZFPM1 (zinc finger protein, FOG family member 1)

GO term: embryonic hemopoiesis
The stages of blood cell formation that take place within the embryo.
Identifier: GO:0035162
Synonyms: embryonic haematopoiesis; embryonic haemopoiesis; embryonic hematopoiesis
Parent terms: is a hemopoiesis; is a embryonic organ development
